Organism: Rattus norvegicus
Source: Rat Genome Database disease ontology annotations
Evidence codes: ISS sequence or structural similarity

Genes annotated directly (1):
- Adamts1 (ADAM metallopeptidase with thrombospondin type 1 motif, 1): ISS from MouseDO

Further genes annotated to more specific terms (215):
Abl1, Ace, Acta2, Actg2, Actl6a, Adam10, Adam12, Adam17, Adam19, Adcy6, Adm, Adra1a, Ager, Agt, Akt1, Ankrd11, Aqp2, Arg1, Arg2, Arid1b, Arv1, Asxl1, Atp13a2, Avpr2, B2m,
B3gat3, Bdp1, Becn1, Bmp4, Bmp7, Bnc2, Braf, Camk2b, Casp12, Casp3, Casp7, Casp9, Cat, Ccl11, Ccl2, Ccl20, Ccn2, Cd14, Cdc42, Cdh1, Cfl1, Cic, Clcnkb, Cltrn, Col1a1,
Col1a2, Col2a1, Col3a1, Col4a1, Crebbp, Csf1, Csf1r, Csnk2b, Cyp19a1, Cyp2j4, Cyp2j4em1Sage, Ddit3, Ddx3x, Deaf1, Dmd, Drd1, Ebf3, Edn1, Egr1, Eln, Ep300, Ercc2, Fbn1, Fgd1, Fgfr2,
Flna, Fn1, Foxf1, Foxp1, Frrs1l, Gabra4, Gabrb2, Gfer, Gja1, Gja4, Gja5, Gjb2, Gjb6, Gli3, Gnas, Gnb2, Havcr1, Hes1, Hey1, Hey2, Hif1a, Hipk2, Hnrnpk, Hoxa11, Hsd11b2,
Hspa5, Htr2a, Icam1, Idh2, Ifng, Igdcc4, Il1b, Il1rn, Irf1, Irf5, Itpr1, Kansl1, Kat6b, Keap1, Klhl40, Kmt2a, Kmt5b, Lama1, Lcn2, Lrp5, Ltbp4, Lum, Magel2, Man2b1, Map2k2,
Mapk1, Mapk3, Med12, Med13l, Mir494, Mmp7, Mmp9, mt-Nd5, Mtor, Muc20, Naa15, Nf1, Ngf, Nos1, Nos2, Nos3, Notch2, Nppa, Nppb, Nppc, Npr1, Nqo1, Optn, Otoa, Pak2,
Parp1, Pax2, Pcgf2, Pdcd1, Pdcd10, Pdgfb, Pglyrp3, Pigq, Pik3ca, Pms2, Postn, Prmt7, Ptger1, Ptger2, Ptges, Ptgs2, Ptpn11, Rela, Relb, Rere, Rfxank, Robo2, Romo1, Ryr1, Sacs,
Scnn1a, Scnn1b, Scnn1g, Sell, Serpine1, Setbp1, Setd5, Shh, Sin3a, Skil, Slc2a10, Slc34a1, Smad3, Snai1, Sod2, Sox5, Sptan1, Sptbn4, Tbl1x, Tbx18, Tbx4, Tbxas1, Tfap2a, Tgfb1, Tgfb2,
Timp1, Tlr9, Tnf, Tnfrsf11b, Tnfrsf1a, Tnfrsf1b, Tp63, Trrap, Tsc1, Tubb5, Ube2a, Ugp2, Vars2, Vhl, Wdr44

Disease: urinary tract obstruction
Identifier: DOID:5200
Synonyms: obstructive uropathy; urinary obstruction
Parent terms: is a urinary system disease
Child terms with annotated genes: ureteropelvic junction obstruction (10); hydronephrosis (102); urethral obstruction (28); bladder neck obstruction (16); ureteral obstruction (103)
